Organism: Homo sapiens
Source: DisGeNET, all sources
Class: Disease or Syndrome

Score below 0.1, mostly text-mined (30):
- PTCH1 (patched 1)
- TP53 (tumor protein p53)
- BCL2 (BCL2 apoptosis regulator)
- BTF3P11 (basic transcription factor 3 pseudogene 11)
- TNFRSF11B (TNF receptor superfamily member 11b)
- TNFSF11 (TNF superfamily member 11)
- PDPN (podoplanin)
- CASP3 (caspase 3)
- CD1A (CD1a molecule)
- EGFR (epidermal growth factor receptor)
- ERBB2 (erb-b2 receptor tyrosine kinase 2)
- HIF1A (hypoxia inducible factor 1 subunit alpha)
- IL1A (interleukin 1 alpha)
- IL10 (interleukin 10)
- LAMA2 (laminin subunit alpha 2)
- LGALS3 (galectin 3)
- MT-CO2 (mitochondrially encoded cytochrome c oxidase II)
- PI3 (peptidase inhibitor 3)
- PTGS2 (prostaglandin-endoperoxide synthase 2)
- RPE65 (retinoid isomerohydrolase RPE65)
- SDC1 (syndecan 1)
- TP73 (tumor protein p73)
- UVRAG (UV radiation resistance associated)
- TP63 (tumor protein p63)
- TNFRSF11A (TNF receptor superfamily member 11a)
- CKAP4 (cytoskeleton associated protein 4)
- CD274 (CD274 molecule)
- ARHGAP24 (Rho GTPase activating protein 24)
- MTDH (metadherin)
- MTCO2P12 (MT-CO2 pseudogene 12)

Disease: Dentigerous Cyst
UMLS: C0011428
